Gene list: myofibril assembly (GO:0030239)
Species: Danio rerio
Database: FishEnrichr library GO Biological Process GeneRIF Predicted zscore
Set type: genes predicted for the term from their co-expression with genes already linked to it

Genes (95):
smyhc1 rpl5a myf6 gli1 tnnt2c col4a5 vdac2 myo18ab vgll4b msrb3 mef2ca fgfr2 col1a1b mylpfa actc2 frem1b naca smad1 myo1cb zeb1b hspg2 rbm24b rab11a chrnd gamt
ybx1 fzd2 smyd1b meis1b mdka cav1 isl2a net1 pdlim7 sgca frem3 ldb3a akt2 col2a1b nme2b.2 dld atp1a2a mybpc2b unc45b dusp6 ascl1b macf1a epha4a myo18aa fras1
ngs cdon vclb notch3 col12a1a ajuba col4a6 hsp90aa1.1 boc jam3b hoxb8a lrrc39 atp2a1 col11a2 cap2 cdh2 amotl2a col18a1a tnnt3a ppp2r3a inppl1a dmd trim63a sox9a stac3
myh10 dtnba uqcrb tmod4 fbn3 mybpc1 plod1a rock2a neurog1 cav3 rtn4a itgb1a meis3 rapsn yap1 col12a1b smyd1a egfl6 hoxc9a cemip2
